Organism: Homo sapiens
Source: Harmonizome dataset GeneSigDB Published Gene Signatures
Set type: PubMedID
Association: gene-PubMedID associations by PubMedID of publication reporting gene signature
Measurement: association by data aggregation

Genes (9):
ABCB6, TAP2, ABCA1, ABCC13, ABCC11, ABCA12, CFTR, ABCF2, ABCC5

Gene set: 16752223-Table2
Study: PMID:16752223
Link: http://genesigdb.org/genesigdb/signaturedetail.jsp?signatureId=16752223-Table2
